positive regulation of dendrite morphogenesis
Homo sapiens, Harmonizome dataset GO Biological Process Annotations 2023

Any process that activates or increases the frequency, rate or extent of dendrite morphogenesis. (Gene Ontology, GO_0050775)

Link: http://amigo.geneontology.org/amigo/term/GO_0050775
Set type: biological process
Association: gene-biological process associations from curated gene annotations
Measurement: association by literature curation

Genes (18):
CAMK2B CAPRIN1 CAPRIN2 CDKL3 CDKL5 CUL7 CUX1 CUX2 DBN1 DHX36 FBXW8 GPRASP3 IL1RAPL1 LRP8 OBSL1 PTPRD RELN SS18L1
